LINC02857
Homo sapiens, Enrichr library lncHUB lncRNA Co-Expression

Set type: genes whose expression correlates most with the named gene across public RNA-seq samples
Resource: https://amp.pharm.mssm.edu/lnchub/

Genes (100):
AKAIN1, APLP1, ATP1A3, B4GAT1, BEGAIN, BEX1, BSCL2, CACNA1B, CALM1, CAMK2B, CAMK4, CDH18, CDK5R2, CELF3, CELF4, CFAP20, CHGA, CHGB, CHRNA3, CHRNB4, CPLX2, CYB561, DBH, DDC, DGKK,
DISP2, DKK3, DMRTC1, DMRTC1B, DRD2, DUSP26, DYNC1I1, ELAVL4, FAIM2, FAM163A, FAM163B, FRRS1L, GABRG2, GPR22, GPRASP1, GPRASP2, HAND2, HCN1, HNRNPUL2-BSCL2, IDS, INA, JAKMIP1, JPH4, KCNQ2, KIF1A,
L1CAM, MAB21L1, MAB21L2, MAP6, MAPRE3, MRAP2, NAP1L5, NAPB, NDRG4, NSG2, NYAP1, PAK3, PHOX2B, PLCXD3, PSD, PTPRN, PTPRN2, RAB3C, RALYL, RIMBP2, RIMS3, RIPPLY2, RUNDC3A, SCG2, SCG5,
SCN3B, SEZ6L2, SLC24A2, SLC8A2, SPOCK3, ST8SIA3, STMN2, SVOP, SYNGR3, SYP, SYT4, TAGLN3, TCEAL6, TCEAL7, TERF2IP, TH, TMEM130, TMEM179, TMOD1, TPBGL, TSTD2, TUB, UCHL1, UNC5A, UNC80
